piP-body
Homo sapiens, Harmonizome dataset COMPARTMENTS Text-mining Protein Localization Evidence Scores 2025

A P granule that contains the PIWIL4-TDRD9 module, a set of proteins that act in the secondary piRNA pathway. (Gene Ontology, GO_0071547)

Link: http://amigo.geneontology.org/amigo/term/GO:0071547
Set type: cellular component
Association: protein-cellular component associations from automated text-mining of biomedical literature
Measurement: association by text-mining

Genes (168):
TDRD9, TDRD1, MAEL, PIWIL2, PIWIL4, GTSF1, TDRKH, TDRD6, PIWIL1, PLD6, MOV10L1, RNF17, TDRD12, PNLDC1, HENMT1, DCP1A, TDRD7, DDX6, GTSF1L, ASZ1, DDX4, PIWIL3, XRN1, AGO3, SPATA24,
TNRC6A, TDRD5, STK31, DDX25, SPATA19, ADAD2, DNMT3L, MYBL1, GPAT2, PRMT5, TNP2, TCP11, DICER1, NXF2, NXF2B, PIR, TNP1, SNRNP48, DYRK3, DAZL, SPOCD1, FKBP10, FKBP6, TDRD10, TMA16,
BTBD18, SND1, DDX43, NXT1, TEX15, AGO2, SETDB1, EXD1, SCARA3, DCP2, RASGRF1, ZGLP1, TDRD3, PRM2, DNMT3A, HHATL, ZNF2, IER3, ZNFX1, TSKS, NANOS3, PTOV1, PDPN, CSNK1G3, FAM107B,
KLHL10, RNASEK, MBD6, TUT4, EIF4E, WDR77, TMED1, DROSHA, ACKR5, SERPINB6, NUCB1, NXF3, TDG, PLPPR3, KDM4A, ADAD1, ZKSCAN7, AGO1, MARF1, PABPC1, CREM, TEKT4, LPIN1, APOBEC3F, MOV10,
TSPAN33, DMRT1, DNMT3B, PRDM14, TEX14, HSP90AA1, TET3, PRDM8, UPF1, H2AZ2, STRA8, TSSK2, H1-7, PPP4R1, ADGRA3, USP26, BOLL, TRIM28, PTGES3, HSP90AB1, SDHD, ANKRD46, EIF4G1, STRBP, TSSK6,
YTHDC2, TSSK1B, RNF144B, WNK3, CDH12, TFAP2C, DND1, PAPOLB, PTPN9, H1-10, LMBR1, PABPC1L, DUSP11, AMELX, TET1, DPY19L2, H3C13, H3-7, H3-5, MORC1, H3-4, H3C7, H3-3B, H2AX, TBPL2,
NUP54, DNMT1, RBM25, NEUROG3, HNRNPA2B1, RRS1, CDON, CNOT1, ZFP57, EIF4B, THOC1, EIF4A3, NANOS2, PGK2, HAT1, UHRF1, SIN3B, RNPS1
